STAT3 (signal transducer and activator of transcription 3) (part 2 of 5)
Homo sapiens, UniBind robust binding sites

Method: ChIP-seq peaks with a well-placed motif match, within 1000 bases of a transcription start site; from most of the collection's experiments

Genes with a site, most supported first, continued:
CCDC62, SBNO1, SBNO1-AS1, MIR8072, TMED2, ENSG00000247373, DDX55, MIR5188, DHX37, LINC00939, LINC02826, AC138466.3, ZNF26, IFT88, LOC105370103, PARP4, RPL21, ENSG00000234772, ENSG00000275294, GTF3A, LNX2, ALOX5AP, ENSG00000236094, FRY, N4BP2L1,
AL139383.1, PROSER1, NHLRC3, ENSG00000215483, ENSG00000229473, DGKH, ENSG00000271216, TSC22D1, ESD, LPAR6, ENSG00000275559, ENSG00000276089, INTS6-AS1, MRPS31P5, KLF5, ENSG00000225579, SLITRK5, MIR4500HG, AL353581.1, FARP1, RNA5SP38, RN7SL783P, ANKRD10, AL442128.2, OSGEP,
APEX1, CHD8, TRD-AS1, ABHD4, AC243965.2, PRMT5-DT, ACIN1, C14orf119, AP1G2, DCAF11, RNF31, PSME2, ENSG00000259529, TM9SF1, ENSG00000288820, LTB4R2, NFATC4, KHNYN, CBLN3, DTD2, ENSG00000203546, AL136298.1, CFL2, BAZ1A, SRP54,
ENSG00000258704, BRMS1L, AL162311.3, MIR4503, ENSG00000286464, FKBP3, FANCM, MIS18BP1, RPS29, POLE2, DMAC2L, PYGL, ENSG00000258537, FRMD6, AL365295.1, MAPK1IP1L, PRKCH, PRKCH-AS1, SYNE2, ESR2, AL161756.1, HSPA2, CHURC1-FNTB, CHURC1, AL355076.2,
AL391261.2, ENSG00000289208, ENSG00000258623, ENSG00000258531, ACTN1, SMOC1, ENSG00000275630, AC004817.3, ENSG00000239544, LINC02274, PTGR2, ENSG00000258653, NPC2, ISCA2, ZC2HC1C, NEK9, AL049780.2, AC007686.3, AL049775.2, AL049775.3, AL135818.2, AL135818.3, DICER1, DICER1-AS1, BDKRB1,
AL132796.2, WARS1, WDR25, ZNF839, ATP5MJ, AC127522.1, LINC02352, FMN1, NOP10, NUTM1, CCDC32, ENSG00000251161, LOC105370791, JMJD7-PLA2G4B, JMJD7, AC020659.2, EHD4, PLA2G4E-AS1, SERINC4, HYPK, CTDSPL2, ENSG00000259595, SORD2P, AC051619.6, AC051619.7,
AC051619.8, CEP152, ENSG00000259700, SPPL2A, TIPE3, TMOD3, ARPP19, ATOSA, PIGB, PIGBOS1, NEDD4, LIPC, AC018904.2, ICE2, RORA-AS1, SNX1, CLPX, SNAPC5, MIR4512, SMASR, SMAD3, ENSG00000259347, MYO9A, SENP8, STOML1,
PML, ULK3, MAN2C1, ENSG00000260274, IREB2, MORF4L1, ABHD17C, TLNRD1, WHAMM, AC021739.5, MRPS11, MRPL46, ARPIN, ARPIN-AP3S2, RN7SL346P, ENSG00000258611, AC103996.3, ENSG00000289464, LOC124903587, FAM169BP, TTC23, SNRPA1, SNRPA1-DT, FAM234A, MRPL28,
WDR24, Z92544.2, UNKL, IFT140, CRAMP1, NUBP2, SPSB3, RPS2, ENSG00000255198, ENSG00000255513, SNORA78, MLST8, ECI1, ABCA3, ABCA17P, ENSG00000215154, LOC652276, ZNF200, MEFV, ZNF174, ZSCAN32, NAA60, ENSG00000263212, TRAP1, HMOX2,
DNAAF8, ANKS3, ENSG00000140650, TMEM186, HAPSTR1, GRIN2A, LITAF, GSPT1, CPPED1, BMERB1, TMC5-AS1, KNOP1, IQCK, REXO5, ABCA15P, ENSG00000283421, AC005632.3, IL4R, AC106739.1, ATXN2L, NFATC2IP, MAZ, AC009133.4, PRRT2, ENSG00000280893,
CDIPT, CDIPTOSP, AC120114.2, TBX6, DCTPP1, ZNF688, AC002310.2, SETD1A, AC135048.3, AC026471.4, ARMC5, AC026471.1, ENSG00000259897, NOD2, LOC107984901, AC092140.1, AC026461.3, ENSG00000205361, ENSG00000291095, MT1F, MT1X, ENSG00000259827, TRADD, FBXL8, ENSG00000280163,
AC020978.4, SNTB2, NFAT5, MIR1538, DDX19A, DDX19A-DT, AC009139.1, CMC2, CENPN, ENSG00000286221, AC018695.9, ENSG00000289423, ENSG00000260498, SLC7A5, YWHAE, CRK, WDR81, MIR22HG, AC090617.2, ZZEF1, CYB5D2, ZNF232, ZNF232-AS1, LOC339166, ENSG00000285471,
SLC16A13, ACADVL, DLG4, PHF23, SLC2A4, NEURL4, AC016876.3, DNAH2, RNF227, SNORD118, ELAC2, AC015726.1, KSR1, SUPT6H, SDF2, TLCD1, AC010761.4, AC010761.5, MYO18A, NSRP1, AC104984.2, hsa-mir-423, MIR423, MIR3184, TEFM,
NF1, PSMD11, SLFN5, AC022916.1, ENSG00000289211, AC243773.2, LOC101929494, MIR4734, AC006449.6, PIP4K2B, FBXO47, RPL19, ERBB2, MIR6884, NR1D1, LOC105371773, CCR7, CNP, GHDC, PSMC3IP, AC067852.5, RPL27, IFI35, NMT1, DCAKD,
HEXIM2-AS2, ARHGAP27, KANSL1, EFCAB13, AC018521.3, AC027801.4, ITGA3, PICART1, ANKRD40CL, MIR8059, TOB1, TOB1-AS1, SPAG9, NME1-NME2, NME1, TMEM100, PCTP, MSI2-AS1, ENSG00000289147, SMG8, VMP1, PTRH2, MIR6080, CEP112, AC006947.1,
MAP2K6, ENSG00000267653, ENSG00000230258, SOX9, CDC42EP4, RPL38, ATP5PD, KCTD2, LLGL2, AC087749.2, WBP2, CYGB, AC015802.5, JMJD6, METTL23, ENSG00000267168, SEC14L1, SEPTIN9-DT, TMC6, CYTH1, RNF213, LOC124904076, TSPAN10, ARHGDIA, SECTM1,
NARF, NARF-AS2, QTGAL, ENSG00000288807, LOC105371956, AP000864.1, RALBP1, AP005137.2, MPPE1, AP001269.4, ENSG00000266955, ESCO1, GATA6, GATA6-AS1, AC091588.2, NPC1, LAMA3, SS18, AQP4-AS1, ENSG00000280365, ENSG00000267101, HDHD2, ENSG00000267764, ENSG00000266997, TCF4,
LOC105372126, TXNL1, ATP8B1-AS1, NEDD4L, LMAN1, ZCCHC2, PHLPP1, AC005909.2, TMX3, CCDC102B, CNDP2, AC015819.2, AC103808.2, LOC105372209, PARD6G-AS1, PLPP2, BSG, ENSG00000267751, ENSG00000288704, AC005256.1, LINC01775, AC092068.2, GNA15-DT, APBA3, MRPL54,
YJU2, ENSG00000280247, HDGFL2, AC011498.1, FEM1A, AC005523.1, TICAM1, TRIP10, PNPLA6, ENSG00000167774, RPS28, NDUFA7, RAB11B, MIR4999, RAB11B-AS1, ZNF558, MBD3L1, AC008734.2, MUC16, AC011511.3, CDC37, MIR1181, DNM2, MIR638, MIR4748,
ZNF833P, ZNF700, ENSG00000267179, TNPO2, PODNL1, MISP3, ASF1B, ADGRL1-AS1, BRD4, USE1, AC010463.3, ANO8, SLC27A1, B3GNT3, IFI30, ELL, HOMER3, ENSG00000269019, ATP13A1, ZNF493, ZNF429, ZNF276-AS1, ENSG00000288731, ENSG00000289246, RBM42,
LIN37, CAPNS1, ZNF566, ZNF566-AS1, RPS16, ZNF546, AXL, CCDC97, LOC105372401, ZNF225-AS1, ZNF225, ZNF226, AC138470.2, BCAM, PPP1R13L, FOSB, OPA3, EML2-AS1, SIX5, AP2S1, MIR3190, GYS1, RUVBL2, PRR12, PRMT1,
AP2A1, NR1H2, POLD1, ZNF175, ENSG00000289967, ZNF83, LOC122539214, ZNF611, PRPF31, TFPT, KIR3DP1, ENSG00000267706, RPL28, ISOC2, ZNF628, ENSG00000269859, U2AF2, ZSCAN5A-AS1, ZNF8-ERVK3-1, ZNF8-DT, ZNF8, ERVK3-1, ZNF837, RNF225, ZBTB45,
MZF1, RSAD2, CMPK2, ENSG00000236790, ID2, ENSG00000290023, KLF11, RRM2, GREB1, VSNL1, SMC6, GEN1, KCNS3, HS1BP3-IT1, LOC100507562, ALK, STRN, QPCT, ENSG00000285925, LINC02613, GEMIN6, MAP4K3, MAP4K3-DT, SLC8A1, LOC101929667,
LINC01914, ZFP36L2, SIX2, PRKCE, ENSG00000239332, CALM2, RTN4, MTIF2, CFAP36, ENSG00000288932, C1D, PPP3R1, PPP3R1-AS1, AC017083.1, ANXA4, ADD2, ANKRD53, RAB11FIP5, DGUOK, MTHFD2, AC062037.3, IMMT, AC009309.1, EIF2AK3-DT, RPIA,
ENSG00000289077, IL1R1, LIMS1, GCC2-AS1, LIMS1-AS1, SEPTIN10, SOWAHC, MIR4435-2HG, CHCHD5, ENSG00000231747, LOC124907871, IL1B, IL1RN, PAX8, ACTR3, AC110769.2, AC097532.2, AC097532.3, GPR39, ZRANB3, MCM6, ACVR1, TANK, ENSG00000224467, PSMD14-DT,
GCA, AC019197.1, GALNT3, AC009495.3, GORASP2, SLC25A12, HAT1, OLA1, GPR155, ENSG00000226853, HNRNPA3, AC079305.3, MIR4444-1, NFE2L2, AC079305.1, PMS1, ORMDL1, SLC39A10, COQ10B, C2orf69, LOC101927687, CASP10, SNORD70, SNORD70B, FASTKD2,
MDH1B, KLF7, MIR7845, PLEKHM3, IDH1, IDH1-AS1, IKZF2, BARD1, ATIC, USP37, CNOT9, BCS1L, ZNF142, DNAJB2, ENSG00000231802, CT75, ACSL3, ENSG00000234193, TM4SF20, LINC01807, TRIP12, FBXO36, RN7SL499P, ENSG00000237126, AC114812.2,
COPS8, COPS8-DT, FARP2, ING5, NRSN2, AL359916.1, SNRPB, NOP56, MIR1292, IDH3B, ENSG00000228293, UBOX5, FASTKD5, PCNA, SHLD1, LINC01751, ENSG00000243961, SLX4IP, AL049794.2, BFSP1, SEC23B, AL121761.1, NAA20, THBD, ENSG00000204662,
ENSG00000236542, HM13, TTLL9, EIF2S2, DYNLRB1, ACSS2, TRPC4AP, SPAG4, CPNE1, RBM12, AL035420.1, NORAD, SRC, OSER1-DT, ENSG00000226243, SERINC3, LINC01260, AL118522.1, ENSG00000233352, SLPI, ZNF335, EYA2-AS1, EYA2, AURKA, CSTF1,
STX16, STX16-NPEPL1, ATP5F1E, ENSG00000289837, PPP1R3D, FAM217B, LSM14B, ENSG00000289236, ARFRP1, ZGPAT, TPD52L2, ENSG00000268858, ENSG00000290226, RWDD2B, MAP3K7CL, GRIK1-AS3, SOD1, ENSG00000234509, CFAP298, CFAP298-TCP10L, IFNAR1, ENSG00000289238, TMEM50B, GART, SON,
MORC3, AP000692.2, AP000697.1, AP001432.1, VPS26C, AP001412.1, MX2, ENSG00000227702, ENSG00000289546, PTTG1IP, ENSG00000289009, SLX9, LINC01547, LINC00316, ESS2, UFD1, CDC45, LINC00896, PPIL2, PPM1F, SPECC1L, SPECC1L-ADORA2A, ASCC2, PISD, Z95114.4,
APOL1, AL022313.2, GGA1, ANKRD54, EIF3L, CSNK1E, AL021707.9, LOC124905119, RPL3, SNORD43, ENSG00000261202, RANGAP1, SREBF2, TTLL1, TSPO, TTLL12, SCUBE1-AS1, TBC1D22A, ZBED4, TRNT1, SETMAR, ENSG00000144455, LOC124906209, THUMPD3-AS1, VGLL4,
MKRN2, TMEM43, ENSG00000249786, LINC00690, AC010139.1, TBC1D5, ENSG00000228791, TGFBR2, KLHL25P1, ZNF860, LRRFIP2, ENSG00000290046, EIF1B, ENTPD3-AS1, ZNF35, SACM1L, ENSG00000230530, IP6K2, ARIH2, ARIH2OS, NICN1, ENSG00000283189, TLR9, MIRLET7G, PHF7,
BAP1, STAB1, SLMAP, SLC25A26, KBTBD8, AC020655.1, FOXP1, AC112219.2, ROBO1, CHMP2B, MIR4795, PROS1, RIOX2, TOMM70, LNP1, ENSG00000175841, RPL24, ENSG00000244119, GUCA1C, ZBED2, PLCXD2, AC117509.1, SLC35A5, ATG3, GTPBP8,
AC074044.1, ATP6V1A, NAA50, AC108693.2, ZBTB20-AS3, AC026341.1, TMEM39A, GSK3B-DT, NDUFB4, GOLGB1, ENSG00000288868, PDIA5, PLXNA1, TPRA1, RAB7A, ENSG00000289351, ASTE1, NEK11, AC010207.1, AMOTL2, NCK1, NCK1-DT, COPB2, COPB2-DT, ENSG00000249540,
ZBTB38, RASA2, U2SURP, U2SURP-AS1, TSC22D2, MBNL1, LINC00880, GFM1, PPM1L, ENSG00000260572, TOMM22P6, ACTRT3, AC078802.1, SKIL, EIF5A2, AC061708.1, FNDC3B, ENSG00000279862, TBL1XR1, AC125613.1, SOX2-OT, B3GNT5, FAM131A, THPO, ENSG00000289500,
NMRAL2P, RFC4, LINC02028, LINC02048, LSG1, PCYT1A, RNF168, RNU6-646P, SPICP5, TNIP2, SH3BP2, MRFAP1L1, SLC2A9, CPEB2-DT, ZBED11, ENSG00000288606, ENSG00000289902, DHX15, ZCCHC4, ANAPC4, AC068944.1, ENSG00000288940, AC110790.1, PGM2, LIAS,
RPL9, UGDH, UGDH-AS1, PDS5A, LINC02265, TMEM33, ENSG00000249771, NIPAL1, CNGA1, DCUN1D4, LNX1-AS1, CRACD, AASDH, ENSG00000269921, HOPX, AC013724.1, UBA6, UBA6-DT, ANKRD17, ANKRD17-DT, USO1, NUP54, ENSG00000286074, STBD1, ENSG00000289515,
CCNG2, LIN54, PLAC8, AC104063.1, TIGD2, LOC105377329, PDLIM5, BMPR1B, ENSG00000249599, DAPP1, ENSG00000245322, ARHGEF38, ENSG00000250522, GSTCD, INTS12, TBCK, AIMP1, SGMS2, PLA2G12A, TNIP3, ANXA5, BBS7, BBS7-DT, AC053545.1, INTU,
PGRMC2, AC078850.2, MGST2, IL15, SMAD1, AC092435.1, LRBA, RPS3A, TMEM154, FHDC1, ENSG00000287642, AC106865.2, TMEM144, PPID, ENSG00000229204, ENSG00000198948, GALNT7, GALNT7-DT, MIR4276, ENSG00000177822, CENPU, ACSL1, MIR3945HG, MIR3945, LINC01093,
TRPC6P7, TENT4A, LINC02226, MIR4458HG, AC091965.1, LOC100419318, CCT5, ATPSCKMT, BASP1, BASP1-AS1, DNAJC21, ENSG00000250629, ENSG00000289540, RPL37, FBXO4, TMEM267, AC114956.3, PAIP1, ENSG00000280159, ESM1, AC034238.2, RAB3C, PDE4D-AS1, LOC105378998, SREK1IP1,
CWC27, SREK1, AC025442.1, TILRLS, PIK3R1, ENSG00000248884, SLC30A5, CCNB1, AC010273.2, AK6, RAD17, TAF9, AC093278.2, ENC1, POC5, HOMER1, SERINC5, ENSG00000288741, AC026726.1, COX7C, CCNH, ENSG00000285190, MEF2C, AC123595.1, LUCAT1,
ARB2A, ARB2A-DT, SLF1, KIAA0825, AC025766.1, GLRX, GIN1, PPIP5K2, FBXL17, ENSG00000286503, EPB41L4A-AS3, LOC107986375, TNFAIP8, SRFBP1, LOX, ZNF474, ENSG00000247311, SNCAIP-AS3, SNX24, ENSG00000251680, ENSG00000249312, RAD50, SEC24A, MATR3, PAIP2,
PSD2-AS1, TAF7, ENSG00000288095, ARHGAP26, SH3RF2, LARS1, RBM27, RBM27-POU4F3, ADRB2, CSNK1A1, G3BP1, LOC100652758, LINC01470, MIR378H, GEMIN5, LINC01932, ENSG00000249738, IL12B, MAT2B, LOC102546299, RPS15P6, ENSG00000253978, LINC01366, ENSG00000288615, LOC100128059,
ERGIC1, NOP16, HIGD2A, RNF44, ZNF346, ZNF354B, LINC01962, ENSG00000250222, TRIM41, RACK1, FOXC1, GMDS, GMDS-DT, WRNIP1, FAM50B, RIOK1, CAGE1, ENSG00000219993, EEF1E1, LOC105374910, ENSG00000265818, SIRT5, LINC01108, ENSG00000289863, RNF144B,
LNC-LBCS, ENSG00000227803, CMAHP, TRIM38, H3C1, H2AC4, H3C3, H4C3, ABT1, H2BC12, ZSCAN9, RN7SL471P, AL645939.4, AL645939.5, TRIM15, VARS2, MUC22, HSPA1A, HSPA1L, HSPA1B, ENSG00000289829, SKIC2, NELFE, TAP1, SLC39A7,
RXRB, CUTA, LEMD2, TEAD3, ETV7, ENSG00000224666, PPIL1, TBC1D22B, TMEM217, TMEM217B, KCNK5, TREM1, PGC, CNPY3, ENSG00000287825, PTK7, SCIRT, ENSG00000231881, RUNX2, MCM3, PHF3, SCAT8, RNU6-411P, LINC02542, TPBG,
ENSG00000286875, CYB5R4, PNRC1-DT, HACE1, ENSG00000271099, PRDM1, SNX3, ENSG00000286562, SESN1, CD164, AL359711.2, AMD1, ENSG00000228624, MCM9, AL137009.1, MAN1A1, AL078600.1, NCOA7, AL034349.1, SLC18B1, LINC02539, TNFAIP3, ENSG00000237499, ENSG00000232618, PHACTR2,
PLAGL1, ENSG00000276680, HYMAI, LATS1, LOC645967, LRP11-AS1, LOC124901527, DCPH1, RMND1, ENSG00000220347, TMEM181, LINC02901, ENSG00000213076, ENSG00000287656, AGPAT4, LINC00574, AL596442.2, AC102953.2, PSMG3, IQCE, PFDN4P1, TNRC18, RAC1, RPA3, UMAD1,
ENSG00000283549, HDAC9, ITGB8, CDCA7L, RAPGEF5, AC002480.2, IL6, IL6-AS1, SNHG26, KLHL7, ENSG00000230658, CYCS, ENSG00000253552, PLEKHA8, GGCT, ANLN, INHBA, COA1, VOPP1, ZNF273, ENSG00000289108, ELN-AS1, TMEM120A, STYXL1, MDH2,
VPS50, CALCR, TFPI2, ENSG00000234695, MIR591, ASNS, ARPC1B, ZNF394, ZNF3, LRCH4, FBXO24, MOSPD3, TRIM56, ENSG00000280004, FBXL13, ARMC10, KMT2E, ENSG00000228393, ENSG00000239569, SRPK2, HBP1, COG5, SLC26A4, CAV2-DT, AASS,
ENSG00000234418, POT1, RBM28, RNU7-27P, BPGM, CALD1, AGBL3, ENSG00000290805, ATP6V0A4, LUC7L2, ZYX, FAM131B-AS2, TCAF1, ESYT2, C8orf74, XKR6, FDFT1, SLC7A2, MTUS1, MTUS1-DT, LOC124900256, CSGALNACT1-AS1, GFRA2, ENSG00000285881, BIN3,
TNFRSF10B, TNFRSF10B-AS1, SLC25A37, KCTD9, DPYSL2, EPHX2, CLU, MIR6843, BRF2, BAG4, LSM1, RPL7AP80, ANK1, ENSG00000289514, IKBKB, IKBKB-DT, LINC00293, MCM4, RNA5SP531, ENSG00000289275, TCEA1, TMEM68, ARMC1, VCPIP1, C8orf44-SGK3,
ENSG00000213003, PEX2, ENSG00000288756, IL7, ENSG00000285744, CA13, ENSG00000258256, RMDN1, PIP4P2, AC084346.1, ENSG00000261437, DPY19L4, STK3, AC018442.2, ANKRD46, PABPC1, YWHAZ, RRM2B, ENSG00000246263, TMEM74, EIF3H, RNA5SP277, MTBP, MRPL13, ENSG00000253819,
SACK1A, ENSG00000253258, MTSS1, TRIB1, AC084116.1, MIR1204, ENSG00000254255, MIR7848, CHRAC1, PTP4A3, LY6E, ENSG00000247317, TOP1MT, RHPN1, RHPN1-AS1, LOC100310756, ENSG00000255050, NAPRT, AC067930.1, ENSG00000279605, EEF1D, TMEM276-ZFTRAF1, TMEM276, C8orf82, ZNF34,
RFX3, ENSG00000232104, ENSG00000288963, ENSG00000228322, AK3, AL353151.2, PLGRKT, CD274, PDCD1LG2, GLDC, KDM4C, ENSG00000289185, TTC39B, PSIP1, SAXO1, RRAGA, HAUS6, FOCAD-AS1, AL451137.2, IFT74, PLAA, AL589642.2, ENSG00000279489, PIGO, PIGO-AS1,
DCAF10, ENSG00000180071, ENSG00000204860, ZNF658, ZFAND5, ENSG00000288865, LOC101927234, ANXA1, ENSG00000270954, NMRK1, OSTF1, TLE4, RASEF, AL499602.1, HNRNPK, UBE2V1P10, AGTPBP1, TUT7, SECISBP2, NFIL3, PAICSP2, MIRLET7A1HG, AL807757.2, ENSG00000158169, PTCH1,
AL133477.3, ZNF782, TSTD2, NCBP1, NANS, MSANTD3, TMEM245, MUSK, SHOC1, PTBP3, HSDL2, HDHD3, AL138895.1, ENSG00000226604, PSMD5, PHF19, TRAF1, GOLGA1, RABEPK, MAPKAP1, ZBTB34, TTC16, PTRH1, LCN2, GLE1,
ASB6, UBE2V1P4, TOR1A, PRRC2B, DIPK1B, PHPT1, ENSG00000288873, NPDC1, RNF224, PNPLA7, CD99, ENSG00000285679, TCEANC, RPS6KA3, PHEX, H2AL3, MID1IP1, AF241728.2, UXT, UXT-AS1, WAS, WDR45, ENSG00000224556, UBQLN2, SPIN3,
TAF1, CHM, TSPAN6, CENPI, TCEAL1, NXT2, MIR3978, PLS3, SLC6A14, MCTS1, ZDHHC9, AIFM1, AL139234.1, EOLA2, EOLA2-DT, TREX2, HAUS7, DNASE1L1, TAFAZZIN, CLIC2, MRPL20, SSU72, AL590822.1, MORN1, WRAP73,
RPL22, ICMT-DT, ICMT, ACOT7, PLEKHG5, KLHL21, PHF13, TNFRSF9, AL358876.2, ENSG00000289914, SPSB1, RNA5SP40, CTNNBIP1, KIF1B, AL354956.1, AGTRAP, RNU5E-1, AL021155.5, CASP9, FBLIM1, CROCCP2, KLHDC7A, AL137127.1, MUL1, SH2D5,
AL663074.1, ENSG00000231978, LINC00339, LINC01635, ENSG00000289694, RNU6-514P, RNU6-135P, SRSF10, SRRM1, AL445648.1, WDTC1, ENSG00000224311, FAM76A, AL020997.5, PTAFR, ENSG00000270605, ENSG00000231468, TAF12, ENSG00000229388, YTHDF2, ENSG00000289291, PEF1, ENSG00000235790, AC114488.3, AL136115.1,
DCDC2B, RNF19B, PHC2, ENSG00000233246, GJB5, GJB3, SMIM12, TRAPPC3, MEAF6, MYCL-AS1, PPT1, ZMPSTE24, ENSG00000259943, ZNF684, MIR30E, CCDC30, SLC2A1, SLC2A1-DT, CFAP144, KDM4A, ENSG00000284989, IPO13, ENSG00000288573, B4GALT2, MIR5584,
RNU5F-1, BTBD19, MMACHC, CCDC163, TXNDC12, BTF3L4, ENSG00000233203, AL603840.1, JUN, FGGY, HSD52, AC099791.3, PATJ, ENSG00000286429, ROR1, CACHD1, ENSG00000231622, MIER1, SERBP1, AL513166.1, AL353651.1, SAMD13, SPATA1, GNG5, BCL10,
ENSG00000223653, ENSG00000234518, GBP5, EVI5, ABCD3, AC118469.2, LINC02790, UBE2WP1, AGL, DPH5, DPH5-DT, RNPC3, RNPC3-DT, VAV3, SLC25A24, ENSG00000280186, AL450468.2, CEPT1, DRAM2, AL356387.1, ENSG00000232240, PGBP, DDX20, LOC101928718, ENSG00000226419,
PTPN22, SIKE1, MAB21L3, CD58, LOC105378933, AL139420.2, RNVU1-19, AC253572.2, RNVU1-15, RNVU1-14, AC245014.3, HJV, RNVU1-22, RNVU1-1, RNVU1-3, OTUD7B, RPRD2, RN7SL473P, CDC42SE1, PIP5K1A, ZNF687, PI4KB, AL391069.3, S100A11, SPTLC1P4,
LCE3D, LCEP1, ENSG00000238279, CRTC2, TPM3, UBAP2L, ATP8B2, IL6R, IL6R-AS1, UBE2Q1-AS1, MIR4258, DCST1-AS1, SLC50A1, THBS3, MTX1, CLK2, FDPS, DAP3, YY1AP1, LOC124904686, KHDC4, SSR2, LOC105371729, ENSG00000288835, PRCC,
NTRK1, SH2D2A, CD1D, CADM3, ENSG00000279430, LINC01133, COPA, NCSTN, NECTIN4, PFDN2, NIT1, ADAMTS4, FCRLB, NOS1AP, AL356441.1, ALDH9A1, ENSG00000224358, AL358115.1, CREG1, F5, FIRRM, METTL18, ENSG00000288139, GORAB, GORAB-AS1,
SRP14P4, PRRC2C, DNM3, AL022310.1, PRDX6, PRDX6-AS1, KLHL20, ZBTB37, GAS5, C1orf220, ENSG00000289432, SOAT1, AL390718.1, ENSG00000289589, NMNAT2, SMG7, NIBAN1, SWT1, TRMT1L, PRG4, ENSG00000228238, LINC01036, CFH, ENSG00000289697, DENND1B,
ATP6V1G3, DDX59, DDX59-AS1, CSRP1, CSRP1-AS1, TIMM17A, ENSG00000224671, AL592146.2, LOC124900453, LEMD1, BLACAT1, ELK4, IL10, IL19, IL20, ENSG00000271680, PFKFB2, C4BPA, PLXNA2, C1orf74, SERTAD4, RNU5A-8P, RCOR3, BATF3, ENSG00000235182,
RPS6KC1, AL450990.1, ENSG00000228536, BPNT1, LINC02817, RN7SKP49, WDR26, SRP9, MIR6741, PYCR2, ENSG00000255835, PARP1, PSEN2, ENSG00000288674, CTSBP1, CDC42BPA, NUCKS1P1, ARF1, ENSG00000280157, AL136379.1, RHOU, RAB4A, RAB4A-AS1, LOC124904546, TSNAX,
TSNAX-DT, TSNAX-DISC1, ENSG00000287856, DISC1-IT1, SIPA1L2, AL360006.1, AL122008.1, ENSG00000228044, ENSG00000229291, ENSG00000272195, KIF26B, ENSG00000238224, ZNF695, ZNF496, ZNF692-DT, PGBD2, GTPBP4, AL359878.1, ADARB2, AL731533.1, LINC02669, KLF6, ENSG00000288755, ENSG00000233117, TUBAL3,
RBM17, LINC02649, LOC107984202, LINC00707, ENSG00000285988, SFTA1P, UPF2, RNU6ATAC39P, AL353586.1, ENSG00000235410, MINDY3, SLC39A12, NSUN6, OTUD1, AL512603.2, ENSG00000223928, ARHGAP21, THNSL1, MTPAP, ZNF438, PARD3, CREM, ZNF25, ZNF25-DT, ZNF37BP,
ZNF488, AL138760.1, HMGB1P50, ENSG00000279863, ENSG00000223841, CISD1, IPMK, EGR2, ENSG00000289487, REEP3, LOC124902439, HNRNPH3, DDX50, ENSG00000235645, ADAMTS14, VSIR, DDIT4, DDIT4-AS1, DNAJB12, AC073389.1, POFUT4, ENSG00000279689, ENSG00000272916, DUSP13B, ZNF503-AS2,
RPS24, LINC00856, SFTPD, AC010157.1, GHITM, GLUD1, AL138767.3, ACTA2, FAS, CH25H, KIF20B, AL157400.3, HECTD2, BTAF1, PLCE1, TBC1D12, CC2D2B, LCOR, FRAT2, ENSG00000225850, ANKRD2, HPS1, HPS1-AS1, ENSG00000289758, GOT1,
GOT1-DT, COX15, CUTC, ENSG00000285932, CWF19L1, ENSG00000288844, ARMH3, FBXL15, RNU6-1231P, SH3PXD2A-AS1, LOC102724351, COL17A1, SMC3, ENSG00000203497, BBIP1, SHOC2, NHLRC2, DCLRE1A, ENSG00000228169, FAM204A, GRK5, BAG3, RN7SL846P, SEC23IP, ATE1,
ENSG00000226864, PLEKHA1, C10orf88, BUB3, AL357127.1, CHST15, EDRF1-DT, EDRF1, AL158835.2, FANK1, PTPRE, MKI67, LINC02667, JAKMIP3, PKP3, RASSF7, LMNTD2, DEAF1, SLC67A1, OSBPL5, ZNF195, RNU7-50P, OR51E2, OR51C1, C11orf42,
FHIP1B, CNGA4, CAVIN3, TRIM3, PPFIBP2, SYT9-AS1, AC107884.2, LOC124902827, ENSG00000289518, RPL21P97, SWAP70, LOC101928008, BTBD10, AC021269.3, PSMA1, ENSG00000256206, ENSG00000290957, NUCB2, HPS5, GTF2H1, NAV2, MIR4694, ENSG00000254894, ENSG00000271332, LINC02742,
QSER1, CSTF3, CSTF3-DT, ENSG00000220204, SLC1A2, IFTAP, RAG2, TP53I11, SLC35C1, PHF21A, AC116021.1, ENSG00000289990, ENSG00000255007, NR1H3, KF459542.1, AP000781.1, LOC107984365, OR9I1, LPXN, ZFP91, ENSG00000255073, LINC02739, ENSG00000255139, STX3, AP000640.1,
PRPF19, ENSG00000257052, TMEM109, TMEM109-DT, ENSG00000256196, TKFC, DDB1, FADS3, RAB3IL1, AHNAK, TMEM179B, AP001160.3, STX5, STX5-DT, TEX54, RTN3, ZFTA, COX8A, ENSG00000256100, MEN1, ATG2A, CAPN1, CAPN1-AS1, CDC42EP2, NEAT1,
ENSG00000290061, AP000769.2, SART1, CST6, ENSG00000254596, TOP6BL, MIR3163, AP003419.2, TBX10, ALDH3B2, PPP6R3, IL18BP, LAMTOR1, ARAP1-AS2, FCHSD2, P2RY6, NEU3, RPS3, SNORD15A, ENSG00000255326, ACER3, RSF1, AAMDC, ALG8, KCTD21-AS1,
ANKRD42, ANKRD42-DT, PICALM, ENSG00000283412, CEP295, HEPHL1, PANX1, BIRC2, ENSG00000288833, MMP1, MMP3, ENSG00000289383, RNU6-277P, ENSG00000254433, EXPH5, ENSG00000289465, RDX, HTR3A, AP002755.1, TMPRSS4, ATP5MG, ENSG00000285827, ENSG00000255239, AP004609.3, RN7SL688P,
ENSG00000289391, AP001970.1, LINC02727, OR6M2P, ENSG00000290781, OR10S1, ENSG00000255045, CCDC15, CCDC15-DT, LINC02725, FLI1, ENSG00000289223, PRDM10, PRDM10-DT, MIR8052, SNX19, AP000911.1, ENSG00000256540, ERC1, AC004803.1, WNT5B, ITFG2, ITFG2-AS1, ENSG00000258325, SCNN1A,
GAPDH, CHD4, ENSG00000285238, LPAR5, PTMS, U47924.3, PTPN6, MIR200CHG, C1R, CLEC4C, C3AR1, ZNF705A, RIMKLB, A2M, CLEC2B, OLR1, KLRD1, STYK1, ENSG00000255790, MANSC1, DUSP16, DDX47, RPL13AP20, GPRC5A, GPRC5D-AS1,
GSG1, H2AJ, WBP11, C12orf60, ERP27, ENSG00000250166, LINC02909, DNAI7, ETFRF1, AC087239.1, ENSG00000289928, SSPN-AS1, TM7SF3, AC092747.1, BMAL2, SINHCAF, FLJ13224, DENND5B, AMN1, AMN1-AS1, RESF1, ENSG00000255760, PKP2, SLC2A13, LRRK2,
LINC01779, ENSG00000289310, PPHLN1, ZCRB1, PRICKLE1, PUS7L, IRAK4, ENSG00000289229, SLC38A4-AS1, PCED1B, ENSG00000257906, RAPGEF3, SLC48A1, SMAGP, SLC4A8, GALNT6, ACVR1B, KRT6C, KRT6A, KRT78, KRT18, SP1, PRR13, ENSG00000257379, TARBP2,
AC023509.3, HOXC11, HOXC5, SCAT2, RDH5, ERBB3, ENSG00000144785, CNPY2, TIMELESS, AC026120.3, STAT6, SHMT2, AC137834.2, DCTN2, MARCHF9, SLC16A7, MON2-AS1, AC020611.2, KICS2, ENSG00000243024, OOEPP2, TBK1, GNS, ENSG00000288591, ENSG00000255866,
LINC02454, AC107308.1, ENSG00000256083, TMBIM4, ENSG00000228144, RAP1B, ENSG00000289173, AC020656.2, RAB3IP, THAP2, AC011601.1, AC089984.1, OSBPL8, ENSG00000257526, E2F7, SYT1, PAWR, ENSG00000258215, LINC02426, AC089998.4, SLC6A15, RASSF9, AC126178.1, ENSG00000257345, ENSG00000257512,
NUDT4, ENSG00000257252, LTA4H, TMPO, TMPO-AS1, IKBIP, ACTR6, GOLGA2P5, ARL1, PMCH, ENSG00000281344, AC026108.1, ENSG00000257994, NT5DC3, ENSG00000257327, NFYB, TXNRD1-AS1, POLR3B, USP30, MVK, MMAB, C12orf76, VPS29, OAS3, LINC00173,
RAB35, RAB35-AS1, GCN1, AC004263.1, SIRT4, COQ5, CAMKK2, ZCCHC8, AC127002.2, ENSG00000250091, ENSG00000280125, PGAM5, ZNF268, ENSG00000279065, CRYL1, SAP18, LOC124900339, SKA3, MRPL57, CPAP, RNF6, AL138966.2, ENSG00000186184, PAN3, LINC00365,
KATNAL1, ENSG00000289302, AL353648.1, USPL1, AL138690.1, SUPT20H, MRPS31, NRAD1, ENSG00000226519, SMIM2-AS1, ENSG00000225727, NUFIP1, GPALPP1, SLC25A30, ENSG00000251015, RUBCNL, SUCLA2, SUCLA2-AS1, RB1, RB1-DT, CDADC1, ENSG00000288743, PHF11, AL137060.3, INTS6,
RPS4XP16, CCDC70, RPL21P109, ACOD1, NDFIP2, NDFIP2-AS1, SPRY2, AL354811.1, AL160159.1, ENSG00000289204, TGDS, MBNL2, STK24, ENSG00000224418, ENSG00000270632, NALCN, AL445649.1, ENSG00000229938, ENSG00000279965, MIR8073, TUBGCP3, AL139384.2, GRTP1, ADPRHL1, CDC16,
PNP, ENSG00000259060, ANG, EGILA, METTL17, ZNF219, HNRNPC, SUPT16H, LOC107984643, TRAV34, ENSG00000259068, OXA1L, OXA1L-DT, PRMT5, HAUS4, MIR4707, RNF212B, IPO4, AL136295.17, RABGGTA, AL096870.6, AL096870.8, ENSG00000258657, GZMB, G2E3
